Organism: Homo sapiens
Source: Harmonizome dataset DISEASES Text-mining Gene-Disease Association Evidence Scores
Set type: disease
Association: gene-disease associations from automated text-mining of biomedical literature
Measurement: association by text-mining

Genes (38):
CLDN1, CLDN7, SLC2A1, CD34, TAP1, B3GAT1, NF2, DSP, CREB3L1, CREB3L2, S100P, TPM4, NF1, MIB1, SOX10, CD68, CALD1, NCAM1, DCTN1, FUS, MARS1, S100A6, TPM3, ANO1, CST7,
FGF19, ENO2, SSTR2, ALK, FABP3, CDH5, NEUROD1, KIT, KRT14, KRT8, KRT5, KRT20, KRT7

Gene list: perineurioma
